response to bacterial lipoprotein (GO:0032493)
Mus musculus, miEAA, GO Annotations indirect mature

microRNAs (9):
mmu-miR-466f-3p, mmu-miR-7017-5p, mmu-miR-124-3p, mmu-miR-5627-5p, mmu-miR-329-3p, mmu-miR-362-3p, mmu-miR-467f, mmu-miR-466q, mmu-miR-669c-3p
